Gene set: bax
Organism: Homo sapiens
Source: Harmonizome dataset Phosphosite Textmining Biological Term Annotations
Set type: biological term
Association: protein-biological term associations by occurrence of biological term in abstracts of publications describing phosphosite on protein
Measurement: association by text-mining
BCL2-associated X protein. The protein encoded by this gene belongs to the BCL2 protein family. BCL2 family members form hetero- or homodimers and act as anti- or pro-apoptotic regulators that are involved in a wide variety of cellular activities. This protein forms a heterodimer with BCL2, and functions as an apoptotic activator. This protein is reported to interact with, and increase the opening of, the mitochondrial voltage-dependent anion channel (VDAC), which leads to the loss in membrane potential and the release of cytochrome c. The expression of this gene is regulated by the tumor suppressor P53 and has been shown to be involved in P53-mediated apoptosis. Multiple alternatively spliced transcript variants, which encode different isoforms, have been reported for this gene. [provided by RefSeq, Jul 2008] (NCBI Entrez Gene Database, 581)

Genes (67):
AATF AKT1 ATF2 ATM ATR BAD BAK1 BAX BCL2 BCL2L1 BCL2L11 BMF CAMK2A CAMK2B CDK1 CDK5 CHEK1 CHEK2 CTBP1 EIF2S1 GSK3A GSK3B GYS1 H2AX HSPB6
IL7R JUN LCK MAP2K1 MAP2K2 MAP3K11 MAP3K5 MAPK1 MAPK10 MAPK14 MAPK3 MAPK8 MDM2 MYC NBN NOL3 NR3C1 POLR2A PRKAA1 PRKAA2 PRL RAC1 RASSF1 RB1 RET
RPS6KA1 RPS6KB1 SFN SH3GLB1 SHC1 SLC9A1 SMPD1 STAT1 STAT3 TP53 TP73 TRIM28 TWIST1 XRCC6 YAP1 YWHAQ YWHAZ
